# smooth muscle tumor

Organism: Rattus norvegicus
Source: Rat Genome Database disease ontology annotations
Evidence codes: ISO sequence orthology

A tumor composed of smooth muscle tissue, as opposed to leiomyoma, a tumor derived from smooth muscle.

Genes annotated directly (1):
- Ndrg1 (N-myc downstream regulated 1): ISO from CTD PMID:15341671

Further genes annotated to more specific terms (18):
- Amhr2 (anti-Mullerian hormone receptor type 2)
- Cdkn2a (cyclin-dependent kinase inhibitor 2A)
- Chek2 (checkpoint kinase 2)
- Csf3 (colony stimulating factor 3)
- Dmd (dystrophin)
- Fancm (FA complementation group M)
- Flt1 (Fms related receptor tyrosine kinase 1)
- Hmga1 (high mobility group AT-hook 1)
- Kit (KIT proto-oncogene receptor tyrosine kinase)
- Med12 (mediator complex subunit 12)
- Ptgs2 (prostaglandin-endoperoxide synthase 2)
- Sdha (succinate dehydrogenase complex flavoprotein subunit A)
- Sdhb (succinate dehydrogenase complex iron sulfur subunit B)
- Sdhc (succinate dehydrogenase complex subunit C)
- Tert (telomerase reverse transcriptase)
- Tp53 (tumor protein p53)
- Usp18 (ubiquitin specific peptidase 18)
- Xrn2 (5'-3' exoribonuclease 2)

Identifier: DOID:4310
Synonyms: Smooth Muscle Tumors
Parent terms: is a muscle benign neoplasm
Child terms with annotated genes: smooth muscle cancer (18)
